Organism: Homo sapiens
Source: Human Phenotype Ontology gene annotations

Genes with this phenotype in their diseases (38):
- ACD (ACD shelterin complex subunit and telomerase recruitment factor): Dyskeratosis congenita (ORPHA:1775, frequent)
- AEBP1 (AE binding protein 1): Ehlers-Danlos syndrome, classic-like, 2 (OMIM:618000, 1/1); Classical-like Ehlers-Danlos syndrome type 2 (ORPHA:536532, occasional)
- AP3B1 (adaptor related protein complex 3 subunit beta 1): Hermansky-Pudlak syndrome 2 (OMIM:608233, 2/2)
- C1R (complement C1r): Ehlers-Danlos syndrome, periodontal type 1 (OMIM:130080, 30/34)
- C1S (complement C1s): Ehlers-Danlos syndrome, periodontal type 2 (OMIM:617174, 75/83)
- CLPB (ClpB family mitochondrial disaggregase): Autosomal dominant severe congenital neutropenia (ORPHA:486, frequent)
- COL3A1 (collagen type III alpha 1 chain): autosomal dominant Ehlers-Danlos syndrome, vascular type (OMIM:130050); Vascular Ehlers-Danlos syndrome (ORPHA:286, occasional)
- CTC1 (CST telomere replication complex component 1): Dyskeratosis congenita (ORPHA:1775, frequent)
- CTSC (cathepsin C): Haim-Munk syndrome (ORPHA:2342, very frequent); Papillon-Lefèvre syndrome (ORPHA:678, very frequent)
- DKC1 (dyskerin pseudouridine synthase 1): Dyskeratosis congenita (ORPHA:1775, frequent)
- ELANE (elastase, neutrophil expressed): Autosomal dominant severe congenital neutropenia (ORPHA:486, frequent); Cyclic neutropenia (ORPHA:2686, occasional)
- FAM20A (FAM20A golgi associated secretory pathway pseudokinase): Enamel-renal syndrome (ORPHA:1031, occasional)
- FERMT1 (FERM domain containing kindlin 1): Kindler epidermolysis bullosa (ORPHA:2908, frequent); Kindler syndrome (OMIM:173650)
- FGF3 (fibroblast growth factor 3): Otodental syndrome (ORPHA:2791, frequent)
- GFI1 (growth factor independent 1 transcriptional repressor): Autosomal dominant severe congenital neutropenia (ORPHA:486, frequent)
- GORAB (golgin, RAB6 interacting): geroderma osteodysplasticum (OMIM:231070)
- ITGB2 (integrin subunit beta 2): leukocyte adhesion deficiency 1 (OMIM:116920)
- LEF1 (lymphoid enhancer binding factor 1): Ectodermal dysplasia 17 with or without limb malformations (OMIM:621224, 1/12)
- LYST (lysosomal trafficking regulator): Chédiak-Higashi syndrome (ORPHA:167, frequent); Chediak-Higashi syndrome (OMIM:214500)
- MIA3 (MIA SH3 domain ER export factor 3): odontochondrodysplasia 2 with hearing loss and diabetes (OMIM:619269, 2/4)
- NHP2 (NHP2 ribonucleoprotein): Dyskeratosis congenita (ORPHA:1775, frequent)
- NOP10 (NOP10 ribonucleoprotein): Dyskeratosis congenita (ORPHA:1775, frequent)
- NOTCH2 (notch receptor 2): Hajdu-Cheney syndrome (ORPHA:955, very frequent)
- NPM1 (nucleophosmin 1): Dyskeratosis congenita (ORPHA:1775, frequent)
- OCRL (OCRL inositol polyphosphate-5-phosphatase): Oculocerebrorenal syndrome of Lowe (ORPHA:534, occasional)
- PARN (poly(A)-specific ribonuclease): Dyskeratosis congenita (ORPHA:1775, frequent)
- PLG (plasminogen): Hypoplasminogenemia (ORPHA:722, occasional); hypoplasminogenemia (OMIM:217090)
- RTEL1 (regulator of telomere elongation helicase 1): Dyskeratosis congenita (ORPHA:1775, frequent)
- SLC35C1 (solute carrier family 35 member C1): leukocyte adhesion deficiency type II (OMIM:266265)
- SLC37A4 (solute carrier family 37 member 4): Glycogen storage disease due to glucose-6-phosphatase deficiency type Ib (ORPHA:79259, occasional)
- SRP19 (signal recognition particle 19): Autosomal dominant severe congenital neutropenia (ORPHA:486, frequent)
- TCIRG1 (T cell immune regulator 1, ATPase H+ transporting V0 subunit a3): Autosomal dominant severe congenital neutropenia (ORPHA:486, frequent)
- TERC (telomerase RNA component): Dyskeratosis congenita (ORPHA:1775, frequent)
- TERT (telomerase reverse transcriptase): Dyskeratosis congenita (ORPHA:1775, frequent)
- TINF2 (TERF1 interacting nuclear factor 2): Dyskeratosis congenita (ORPHA:1775, frequent)
- TYMS (thymidylate synthetase): Dyskeratosis congenita (ORPHA:1775, frequent)
- USB1 (U6 snRNA biogenesis phosphodiesterase 1): Dyskeratosis congenita (ORPHA:1775, frequent)
- WRAP53 (WD repeat containing antisense to TP53): Dyskeratosis congenita (ORPHA:1775, frequent)

Phenotype: Periodontitis
Inflammation of the periodontium.
Identifier: HP:0000704
Synonyms: Pyorrhea
Parent terms: is a Abnormality of the dentition; is a Abnormal gingiva morphology; is a Increased inflammatory response
